cell proliferation involved in heart valve development
Canis lupus familiaris, Gene Ontology annotations

Any cell proliferation that is involved in heart valve development.

Identifier: GO:2000793
Synonyms: cell proliferation of cardiac valve development; cell proliferation of heart valve development
Parent terms: is a cell population proliferation; part of heart valve development
Aspect: biological process
Evidence codes: IEA electronic annotation

Genes annotated directly (1):
- TWIST1 (twist family bHLH transcription factor 1): involved in, IEA
